GO term: RNA nuclear export complex
Species: Gallus gallus
Database: Gene Ontology annotations
Description: A complex which usually consists of three components, e.g. in Xenopus and yeast, the export receptor CRM1 (also known as exportin 1), the Ran protein and any RNA with a nuclear export sequence (NES). The complex acts to export RNA molecules with a NES from the nucleus through a nuclear pore.
Identifier: GO:0042565
Parent terms: is a nucleocytoplasmic transport complex
Aspect: cellular component
Evidence codes: IEA electronic annotation

Genes annotated directly (2):
- RAN (RAN, member RAS oncogene family): part of, IEA
- XPO5 (exportin 5): part of, IEA
